Organism: Mus musculus
Source: Enrichr library MGI Mammalian Phenotype 2017
Set type: genes associated with a phenotype

Genes (92):
- Snrpn (small nuclear ribonucleoprotein N)
- Cited1 (Cbp/p300-interacting transactivator with Glu/Asp-rich carboxy-terminal domain 1)
- Dgkd (diacylglycerol kinase, delta)
- Cebpa (CCAAT/enhancer binding protein alpha)
- Xirp2 (xin actin-binding repeat containing 2)
- Abhd5 (abhydrolase domain containing 5)
- Oga (O-GlcNAcase)
- Ghr (growth hormone receptor)
- Elovl1 (ELOVL fatty acid elongase 1)
- Pappa2 (pappalysin 2)
- Sc5d (sterol-C5-desaturase)
- Bcl11b (B cell leukemia/lymphoma 11B)
- Dnajb9 (DnaJ heat shock protein family (Hsp40) member B9)
- Adrm1 (adhesion regulating molecule 1 26S proteasome ubiquitin receptor)
- Krt16 (keratin 16)
- Dnm2 (dynamin 2)
- Alkbh1 (alkB homolog 1, histone H2A dioxygenase)
- Tcf7l2 (transcription factor 7 like 2, T cell specific, HMG box)
- Hnrnpd (heterogeneous nuclear ribonucleoprotein D)
- Rraga (Ras-related GTP binding A)
- Errfi1 (ERBB receptor feedback inhibitor 1)
- Hmga2 (high mobility group AT-hook 2)
- Dhcr7 (7-dehydrocholesterol reductase)
- Pds5a (PDS5 cohesin associated factor A)
- Erbb3 (erb-b2 receptor tyrosine kinase 3)
- Igf1 (insulin-like growth factor 1)
- Plagl1 (pleiomorphic adenoma gene-like 1)
- Dusp16 (dual specificity phosphatase 16)
- Clp1 (CLP1, cleavage and polyadenylation factor I subunit)
- Igf2 (insulin-like growth factor 2)
- Rgcc (regulator of cell cycle)
- Grid2 (glutamate receptor, ionotropic, delta 2)
- Cdo1 (cysteine dioxygenase 1, cytosolic)
- Gga1 (golgi associated, gamma adaptin ear containing, ARF binding protein 1)
- Azin1 (antizyme inhibitor 1)
- Abca12 (ATP-binding cassette, sub-family A member 12)
- Pkdcc (protein kinase domain containing, cytoplasmic)
- Dgat2 (diacylglycerol O-acyltransferase 2)
- Bub1 (BUB1, mitotic checkpoint serine/threonine kinase)
- Mycbp2 (MYC binding protein 2, E3 ubiquitin protein ligase)
- Wdr48 (WD repeat domain 48)
- Kdm6a (lysine (K)-specific demethylase 6A)
- Runx2 (runt related transcription factor 2)
- Igfbp4 (insulin-like growth factor binding protein 4)
- Atg3 (autophagy related 3)
- Adra2b (adrenergic receptor, alpha 2b)
- Igf2bp1 (insulin-like growth factor 2 mRNA binding protein 1)
- Nrdc (nardilysin convertase)
- Hsd17b2 (hydroxysteroid (17-beta) dehydrogenase 2)
- Tex19.1 (testis expressed gene 19.1)
- Gnas (GNAS complex locus)
- Igf1r (insulin-like growth factor I receptor)
- Utf1 (undifferentiated embryonic cell transcription factor 1)
- Frem2 (Fras1 related extracellular matrix protein 2)
- Gdf5 (growth differentiation factor 5)
- Chst14 (carbohydrate sulfotransferase 14)
- Nek7 (NIMA (never in mitosis gene a)-related expressed kinase 7)
- Slc34a1 (solute carrier family 34 (sodium phosphate), member 1)
- Eif4e2 (eukaryotic translation initiation factor 4E member 2)
- Esrrg (estrogen-related receptor gamma)
- Cyp7a1 (cytochrome P450, family 7, subfamily a, polypeptide 1)
- Slc52a3 (solute carrier protein family 52, member 3)
- Pex7 (peroxisomal biogenesis factor 7)
- Myc (Myc proto-oncogene, bHLH transcription factor)
- Hells (helicase, lymphoid specific)
- Dnajc6 (DnaJ heat shock protein family (Hsp40) member C6)
- Ncoa6 (nuclear receptor coactivator 6)
- Intu (inturned planar cell polarity protein)
- Mapk6 (mitogen-activated protein kinase 6)
- Esr1 (estrogen receptor 1 (alpha))
- Shox2 (SHOX homeobox 2)
- Usf2 (upstream transcription factor 2)
- Gga2 (golgi associated, gamma adaptin ear containing, ARF binding protein 2)
- Glis3 (GLIS family zinc finger 3)
- Ilf3 (interleukin enhancer binding factor 3)
- Polb (polymerase (DNA directed), beta)
- Ryr1 (ryanodine receptor 1, skeletal muscle)
- Ank1 (ankyrin 1, erythroid)
- Pygo2 (pygopus 2)
- Bmp7 (bone morphogenetic protein 7)
- Pgf (placental growth factor)
- Lin28a (lin-28 homolog A)
- Kif1a (kinesin family member 1A)
- Hipk2 (homeodomain interacting protein kinase 2)
- Dnmt3b (DNA methyltransferase 3B)
- Pomgnt2 (protein O-linked mannose beta 1,4-N-acetylglucosaminyltransferase 2)
- Gnasas1 (GNAS antisense RNA 1)
- Sox11 (SRY (sex determining region Y)-box 11)
- Ptp4a2 (protein tyrosine phosphatase 4a2)
- Gba1 (glucosylceramidase beta 1)
- Gga3 (golgi associated, gamma adaptin ear containing, ARF binding protein 3)
- Brca2 (breast cancer 2, early onset)

Gene list: MP:0009674 decreased birth weight
